male germ-line stem cell population maintenance
Rattus norvegicus, Gene Ontology annotations

The process by which an organism or tissue maintains a population of male germ-line stem cells.

Identifier: GO:0036098
Parent terms: is a germ-line stem cell population maintenance
Aspect: biological process
Evidence codes: ISO sequence orthology

Genes annotated directly (1):
- Jmjd1c (jumonji domain containing 1C): acts upstream of or within, ISO
